Hand tremor
Homo sapiens, Human Phenotype Ontology gene annotations

An unintentional, oscillating to-and-fro muscle movement affecting the hand.

Identifier: HP:0002378
Synonyms: Tremor of hand; Tremor of hands; tremors in hands
Parent terms: is a Tremor by anatomical site

Genes with this phenotype in their diseases (51):
- ERLIN2 (ER lipid raft associated 2): Recessive intellectual disability-motor dysfunction-multiple joint contractures syndrome (ORPHA:280384, occasional); Autosomal spastic paraplegia type 18 (ORPHA:209951, occasional)
- SAMD12 (sterile alpha motif domain containing 12): Familial adult myoclonic epilepsy (ORPHA:86814, very frequent)
- VRK1 (VRK serine/threonine kinase 1): pontocerebellar hypoplasia type 1A (OMIM:607596, 1/2)
- CAMTA1 (calmodulin binding transcription activator 1): cerebellar dysfunction with variable cognitive and behavioral abnormalities (OMIM:614756, 1/3)
- TSHR (thyroid stimulating hormone receptor): Familial gestational hyperthyroidism (ORPHA:99819, very frequent); Familial hyperthyroidism due to mutations in TSH receptor (ORPHA:424, very frequent)
- SPTLC1 (serine palmitoyltransferase long chain base subunit 1): neuropathy, hereditary sensory and autonomic, type 1A (OMIM:162400, 1/1)
- KCNN2 (potassium calcium-activated channel subfamily N member 2): myoclonic dystonia 34 (OMIM:619724, 5/5)
- PHIP (PHIP subunit of CUL4-Ring ligase complex): PHIP-related behavioral problems-intellectual disability-obesity-dysmorphic features syndrome (ORPHA:589905, occasional)
- GBA2 (glucosylceramidase beta 2): hereditary spastic paraplegia 46 (OMIM:614409, 1/5)
- PMP2 (peripheral myelin protein 2): Charcot-Marie-Tooth disease, demyelinating, type 1G (OMIM:618279, 2/3)
- PDK3 (pyruvate dehydrogenase kinase 3): Charcot-Marie-Tooth disease X-linked dominant 6 (OMIM:300905, 6/8); X-linked Charcot-Marie-Tooth disease type 6 (ORPHA:352675, very frequent)
- RAB32 (RAB32, member RAS oncogene family): Parkinson disease 26, autosomal dominant, susceptibility to (OMIM:620923, 1/1)
- TBC1D24 (TBC1 domain family member 24): Rolandic epilepsy-paroxysmal exercise-induced dystonia-writer's cramp syndrome (OMIM:608105, 5/6)
- ZFYVE26 (zinc finger FYVE-type containing 26): Kjellin syndrome (ORPHA:100996, occasional)
- MARCHF6 (membrane associated ring-CH-type finger 6): Familial adult myoclonic epilepsy (ORPHA:86814, very frequent)
- SLC6A17 (solute carrier family 6 member 17): Progressive essential tremor-speech impairment-facial dysmorphism-intellectual disability-abnormal behavior syndrome (ORPHA:457212, frequent); intellectual developmental disorder, autosomal recessive 48 (OMIM:616269, 5/5)
- ANO3 (anoctamin 3): Cranio-cervical dystonia with laryngeal and upper-limb involvement (ORPHA:420485, occasional)
- ZFR (zinc finger RNA binding protein): Autosomal recessive spastic paraplegia type 71 (ORPHA:401840, frequent)
- FGF14 (fibroblast growth factor 14): Spinocerebellar ataxia type 27A (ORPHA:98764, occasional)
- TAF1 (TATA-box binding protein associated factor 1): X-linked dystonia-parkinsonism (ORPHA:53351, frequent)
- SMN2 (survival of motor neuron 2, centromeric): spinal muscular atrophy, type III (OMIM:253400)
- TRAPPC6B (trafficking protein particle complex subunit 6B): neurodevelopmental disorder with microcephaly, epilepsy, and brain atrophy (OMIM:617862, 4/6)
- STUB1 (STIP1 homology and U-box containing protein 1): Autosomal recessive cerebellar ataxia due to STUB1 deficiency (ORPHA:412057, occasional)
- ADRA2B (adrenoceptor alpha 2B): Familial adult myoclonic epilepsy (ORPHA:86814, very frequent)
- RAPGEF2 (Rap guanine nucleotide exchange factor 2): Familial adult myoclonic epilepsy (ORPHA:86814, very frequent)
- TOR1A (torsin family 1 member A): arthrogryposis multiplex congenita 5 (OMIM:618947, 4/4)
- GCK (glucokinase): Congenital glucokinase-related hyperinsulinism (ORPHA:79299, frequent)
- TNRC6A (trinucleotide repeat containing adaptor 6A): Familial adult myoclonic epilepsy (ORPHA:86814, very frequent)
- MFN2 (mitofusin 2): Autosomal dominant Charcot-Marie-Tooth disease type 2A2 (ORPHA:99947, frequent)
- YEATS2 (YEATS domain containing 2): Familial adult myoclonic epilepsy (ORPHA:86814, very frequent)
- TFG (trafficking from ER to golgi regulator): hereditary motor and sensory neuropathy, Okinawa type (OMIM:604484, occasional)
- GTPBP1 (GTP binding protein 1): neurodevelopmental disorder with characteristic facial and ectodermal features and tetraparesis 1 (OMIM:620888, 2/2)
- POLG (DNA polymerase gamma, catalytic subunit): progressive external ophthalmoplegia with mitochondrial DNA deletions, autosomal dominant 1 (OMIM:157640, 1/2)
- MARS1 (methionyl-tRNA synthetase 1): Autosomal recessive spastic paraplegia type 70 (ORPHA:401835, frequent)
- AARS2 (alanyl-tRNA synthetase 2, mitochondrial): leukoencephalopathy, progressive, with ovarian failure (OMIM:615889, 1/6)
- PDGFB (platelet derived growth factor subunit B): basal ganglia calcification, idiopathic, 5 (OMIM:615483, 1/31)
- GJB1 (gap junction protein beta 1): Charcot-Marie-Tooth disease X-linked dominant 1 (OMIM:302800, 3/8)
- DRD3 (dopamine receptor D3): tremor, hereditary essential, 1 (OMIM:190300)
- LRRC7 (leucine rich repeat containing 7): autosomal dominant intellectual developmental disorder 77 (OMIM:621415, 1/1)
- PLA2G6 (phospholipase A2 group VI): autosomal recessive Parkinson disease 14 (OMIM:612953, 1/2)
- RAB3GAP2 (RAB3 GTPase activating non-catalytic protein subunit 2): Autosomal recessive spastic paraplegia type 69 (ORPHA:401830, frequent)
- NOP56 (NOP56 ribonucleoprotein): Spinocerebellar ataxia type 36 (ORPHA:276198, very rare)
- ATP7B (ATPase copper transporting beta): Wilson disease (OMIM:277900, 1/1)
- CTNND2 (catenin delta 2): Familial adult myoclonic epilepsy (ORPHA:86814, very frequent)
- GTPBP2 (GTP binding protein 2): Jaberi-Elahi syndrome (OMIM:617988, 10/14)
- NGF (nerve growth factor): hereditary sensory and autonomic neuropathy type 5 (OMIM:608654, 1/3)
- ABCB6 (ATP binding cassette subfamily B member 6 (LAN blood group)): familial pseudohyperkalemia (OMIM:609153)
- NEFL (neurofilament light chain): Charcot-Marie-Tooth disease type 1F (ORPHA:101085, frequent)
- SMN1 (survival of motor neuron 1, telomeric): spinal muscular atrophy, type IV (OMIM:271150, 5/6); spinal muscular atrophy, type III (OMIM:253400); spinal muscular atrophy, type II (OMIM:253550)
- RAB3A (RAB3A, member RAS oncogene family): Spinocerebellar ataxia 52 (OMIM:621535, 1/1)
- CNTN2 (contactin 2): Familial adult myoclonic epilepsy (ORPHA:86814, very frequent)
